Organism: Saccharomyces cerevisiae
Source: YeastEnrichr library GO Biological Process 2018
Set type: genes annotated to a Gene Ontology biological process

Genes (68):
- ALK1 (protein kinase ALK1)
- ALK2 (protein kinase ALK2)
- BUR2 (Bur2p)
- CDC5 (polo kinase CDC5)
- CDC7 (serine/threonine protein kinase CDC7)
- CHK1 (serine/threonine protein kinase CHK1)
- CKA1 (casein kinase 2 catalytic subunit CKA1)
- CKA2 (casein kinase 2 catalytic subunit CKA2)
- CKB1 (casein kinase 2 regulatory subunit CKB1)
- CKB2 (casein kinase 2 regulatory subunit CKB2)
- COQ8 (protein kinase COQ8)
- CTK1 (cyclin-dependent serine/threonine protein kinase CTK1)
- CTK2 (Ctk2p)
- CTK3 (Ctk3p)
- DBF2 (serine/threonine-protein kinase DBF2)
- ELM1 (serine/threonine protein kinase ELM1)
- FPK1 (serine/threonine protein kinase FPK1)
- GCN2 (serine/threonine-protein kinase GCN2)
- HRK1 (putative serine/threonine protein kinase HRK1)
- HSL1 (protein kinase HSL1)
- IKS1 (protein kinase IKS1)
- IME2 (protein kinase IME2)
- IPL1 (aurora kinase)
- IRE1 (bifunctional endoribonuclease/protein kinase IRE1)
- KCC4 (serine/threonine protein kinase)
- KIN1 (serine/threonine protein kinase KIN1)
- KIN2 (serine/threonine protein kinase KIN2)
- KIN82 (putative serine/threonine protein kinase KIN82)
- KKQ8 (putative serine/threonine protein kinase KKQ8)
- KSS1 (mitogen-activated serine/threonine-protein kinase KSS1)
- MEK1 (serine/threonine protein kinase MEK1)
- MKK1 (mitogen-activated protein kinase kinase MKK1)
- MKK2 (putative mitogen-activated protein kinase kinase MKK2)
- MRK1 (putative serine/threonine protein kinase MRK1)
- NPR1 (serine/threonine protein kinase NPR1)
- PKC1 (protein kinase C)
- PRK1 (serine/threonine protein kinase PRK1)
- PRR1 (serine/threonine protein kinase PRR1)
- PRR2 (serine/threonine protein kinase PRR2)
- PSK1 (serine/threonine protein kinase PSK1)
- PSK2 (serine/threonine protein kinase PSK2)
- RAD3 (TFIIH/NER complex ATP-dependent 5'-3' DNA helicase subunit RAD3)
- RAD53 (serine/threonine/tyrosine protein kinase RAD53)
- SIP1 (Sip1p)
- SIP2 (Sip2p)
- SKM1 (putative serine/threonine protein kinase SKM1)
- SKS1 (putative serine/threonine protein kinase SKS1)
- SLI15 (Sli15p)
- SLT2 (mitogen-activated serine/threonine-protein kinase SLT2)
- SSK2 (mitogen-activated protein kinase kinase kinase SSK2)
- SSL1 (TFIIH/NER complex subunit SSL1)
- SSL2 (TFIIH/NER complex ATPase/helicase subunit SSL2)
- STE20 (mitogen-activated protein kinase kinase kinase kinase STE20)
- TDA1 (protein kinase TDA1)
- TEL1 (DNA-binding protein kinase TEL1)
- TOR1 (phosphatidylinositol kinase-related protein kinase TOR1)
- TOR2 (phosphatidylinositol kinase-related protein kinase TOR2)
- TPK1 (cAMP-dependent protein kinase catalytic subunit TPK1)
- TPK2 (cAMP-dependent protein kinase catalytic subunit TPK2)
- TPK3 (cAMP-dependent protein kinase catalytic subunit TPK3)
- VHS1 (putative serine/threonine protein kinase VHS1)
- YCK1 (serine/threonine protein kinase YCK1)
- YCK2 (serine/threonine protein kinase YCK2)
- YCK3 (casein kinase YCK3)
- YGK3 (serine/threonine protein kinase YGK3)
- YPK1 (serine/threonine protein kinase YPK1)
- YPK2 (putative protein kinase YPK2)
- YPK3 (putative protein kinase YPK3)

Gene set: KIN3
